Disease: Chronic mucocutaneous candidiasis
Species: Homo sapiens
Database: Orphanet rare diseases and associated genes
Description: A rare primary immunodeficiency characterized by persistent, debilitating and/or recurrent infections of the skin, nails, and mucus membranes, mainly with the fungal pathogen Candida albicans.
Identifier: ORPHA:1334
Parent terms: is a Genetic immune deficiency with skin involvement; is a Genetic susceptibility to infections due to particular pathogens; is a Immune deficiency with skin involvement

Associated genes (5):
- CLEC7A (C-type lectin domain containing 7A): disease-causing germline mutation(s), PMID:19864674
- IL17F (interleukin 17F): disease-causing germline mutation(s), PMID:21350122
- IL17RA (interleukin 17 receptor A): disease-causing germline mutation(s), PMID:21350122
- IL17RC (interleukin 17 receptor C): disease-causing germline mutation(s) (loss of function), PMID:25918342
- TRAF3IP2 (TRAF3 interacting protein 2): disease-causing germline mutation(s), PMID:24120361
